Organism: Mus musculus
Source: Enrichr library Allen Brain Atlas
Set type: genes expressed above or below the brain average in a brain structure
Resource: http://www.brain-map.org/

Up-regulated or higher (532):
Aadac, Abca8b, Dcc, Ackr5, Acot8, Acsl4, Acsm5, Adamts14, Adcy9, Adgrv1, Adora1, Agap3, Ahnak, Ak4, Akap13, Aldh18a1, Alg2, Alox15, Amn, Ap1s3, Ap3d1, Apex1, Aqp11, Arf4, Arhgap39,
Arhgef25, Arhgef26, Arid1b, Arl1, Arl15, Arl16, Armcx2, Arpc4, Arpc5, Arr3, Arsb, Arsi, Art3, Ascc2, Aspdh, Asphd2, Atg2b, Atm, Atp2c2, Avil, Barx1, Baz1b, Bcorl1, Bok, Borcs5,
Btbd16, C10ORF82, C11ORF63, C18ORF8, C19ORF52, C1d, C1ORF123, C1ORF56, C20ORF24, C21ORF91, C7ORF62, C9ORF152, Camk1d, Camsap1, Caskin1, Casz1, Cbfb, Cbln2, Ccbe1, Ccdc63, Ccdc85a, Ccl20, Ccn5, Ccnd2, Ccnd3,
Ccnj, Ccnyl1, Cdc14b, Cdc26, Cdc42se2, Cdh24, Cdh9, Cdkn2a, Cebpa, Cfi, Chchd5, Chrna7, Chrnb3, Chst2, CHST6, Cib2, Clec10a, Clock, Clptm1l, Clstn2, Cog4, Col1a1, Col22a1, Col4a2, Cops7b,
Cops8, Coq8a, Cp, Cpa3, Cpne4, Cpt1c, Creb5, Crispld1, Crls1, Crmp1, Crtc1, Crx, Gip, Ctrc, Ctsc, Cttn, Cxcl12, CXORF65, Cyb5b, Cyb5r4, Dars1, Dcakd, Ddr2, Ddx25, Dennd2b,
Derl1, Dgkb, Diaph3, Dio2, Dlat, Dlst, Dnajc10, Dph1, Dpy19l4, Dr1, Dsg4, Dytn, E2f6, Echdc2, Edar, Efcab7, Efna3, Egfl7, Ehf, Eif2s1, Eif5a, Elp2, Epha6, Epha7, Ercc3,
Ergic1, Ern2, Fat4, Fbln1, Fbn1, Fbxl21, Fbxo11, Fcgbp, Fer, Fgf13, Fgf21, Fgfbp3, Fgfr1op2, Flad1, Fli1, Foxc1, Foxg1, Foxn2, Frzb, Fuca1, Fyco1, Fyn, Gabra2, Gabra5, Gabrb3,
Gadd45a, Galnt17, Gcat, Gdap2, Gjb3, Gjb6, Gjd4, Gk, Gmds, Gnaq, Gnat1, Golga2, Golph3l, Gpc1, Gpc4, Grik4, Grip1, Gstm1, Gstm4, Gtf2i, Gucy2c, Haus6, Hcrt, Hdac10, Hdac7,
Hephl1, Hnf4g, Hnrnpc, Hsd17b12, Hsf5, Htr2b, Hydin, Icos, Idh3a, Igf2, Il12a, Il1f10, Il1r1, Il5, Il7r, Ildr1, Ints4, Ip6k2, Irf2, Irf6, Itga1, Itgbl1, Katnal2, Kbtbd2, Kcng3,
Kcnq5, Kctd12, Kctd6, KIAA0247, KIAA0825, KIAA1804, Kif26b, Kit, Klhl2, Klhl28, Klhl36, Klk10, Kpna3, Krt16, Krt27, Krt31, Krt8, Laptm4a, Lat, Lats2, Lhx4, Lman2l, Lmo7, Lnx1, LOC102288414,
Lpl, Ltbp4, Lztr1, Mad2l1, Magee2, Magt1, Manea, Mboat1, Mbtd1, Megf9, Mepe, Mex3d, Mfng, Mfsd2a, Mgat4a, Mgat4c, Mindy3, Mmd2, Mmgt1, Mns1, Morc3, Mpped2, Mrc1, Mrgprf, Mrpl1,
Mrpl11, Mrps34, Mrps5, Msrb3, Mtfp1, Mustn1, Myl9, Mynn, Myo5b, Myom1, Nars2, Nck1, Nckipsd, Ndufaf4, Ndufs4, Nectin3, Neu1, Neurod6, Nfkbil1, Nfyc, Nhlrc3, Nid1, Nid2, Nlrp4e, Nos2,
Notch3, Nprl3, Npy2r, Nr2e3, Nr3c2, Nr4a3, Nrp1, Nsmce3, Nt5c, Nt5dc3, Ntn4, Nup37, Nup58, Obscn, Ogfrl1, Olfml1, Or2t1, OR3A3, Or52i2, OR8H1, Orai2, Osmr, Osr2, Otulinl, Oxct1,
P2rx7, Pabpc1, Pabpc4l, Palld, Parn, PCDHGB3, Pcsk4, Pdlim5, Pef1, Pfkfb2, Pgm5, Phospho2, Phyh, Pigh, Piwil4, Pja2, Pkia, Pkp2, Plagl1, Plb1, Pms1, Pomp, Pop5, Pou4f3, Ppm1m,
Ppp1r7, Prdm6, Prmt7, Prss35, Ptger4, Ptp4a2, Ptpn1, Ptprg, Ptprt, Rab38, Rab3ip, Rabgap1l, Rag1, Rap1b, Rasl10a, Rasl11a, Raver2, Rbbp7, Rbm39, Rchy1, Recql4, Recql5, Reep3, Rerg, Rgr,
Rgs14, Rhag, Rilp, Rnf128, Rnf152, Rnf182, Rnf19a, Rpl11, Rpl18a, Rpp25, Rprd1a, Rrad, Rras2, Rtp2, Sema5a, Serpinb13, Serpinb2, Sfswap, Sgpl1, Sh3bp5, Shisa2, Shisa6, Sipa1l3, Siral2, Skap2,
Slamf1, Slc13a3, Slc17a3, Slc18a1, Slc1a5, Slc22a13, Slc24a1, Slc25a20, Slc25a29, Slc25a47, Slc27a3, Slc35e4, Slc44a5, Slc4a7, Slc50a1, Slc6a20b, Slc6a3, Slc9a2, Slk, Smoc1, Smoc2, Smtn, Smyd5, Snta1, Snx2,
Socs2, Sort1, Spata19, Spata4, Sra1, St14, St6galnac3, St7, Stim2, Strn4, Stx19, Styk1, Surf6, Syap1, Sycp1, Sypl2, Syt8, Tab2, Taf1a, Taf5l, Tanc1, Tbc1d21, Tbc1d7, Tcf7l2, Tchhl1,
Tdrd1, Tdrd5, Tead1, Teddm1a, Tekt3, Telo2, Tent4b, Tet3, Tgfb1i1, Tgif2, Thbs3, Thoc1, Thpo, Thsd4, Thyn1, Tle1, Tlr2, Tmc6, Tmc7, Tmed9, TMEM110-MUSTN1, Tmem82, Tmem8b, Tmem9, Tmem9b,
Tmie, Tnf, Tnfaip8l3, Tnfrsf25, Tnmd, Tnnt1, Tns3, Tomm34, Tomm6, Tpd52l1, Tprg1, Tra2b, Traip, Trim33, Trit1, Trp53inp1, Trp73, Trps1, Tspo2, Ttc36, Txndc15, Ube2g2, Ubxn4, Ugt1a1, Uhrf2,
Ulbp1, Unc5c, Uqcr11, Uqcrc2, Ush2a, Ust, Utp25, Uxs1, Vps25, Blm, Vtn, Wdr12, Wdr38, Whr1, Wnt7b, Ybey, Ydjc, Ywhaq, Zap70, Zbtb20, Zcwpw1, Zfand3, Zfat, Zfc3h1, Zfp287,
Zfp467, Zfp672, Zfp706, ZNF189, ZNF35, ZNF616, Zxdc

Down-regulated or lower (543):
Prex1, Tpsg1, Sit1, Pdcl2, Dtwd2, Pigz, Leng1, Prap1, Prg3, Capn3, Adamts1, Alx4, F2rl2, Il20, Liph, Gpc2, Chrna2, Tspan15, Brca1, Tcf15, Tm2d1, C10ORF107, Sec24c, Fbxo36, Traf5,
Susd2, Ttll9, Pik3ap1, Grem1, Grk4, Foxf2, Slc22a2, Thada, Lin28b, Grhl2, Fosl1, Edem1, Ugt2b5, Notch4, Cryba2, Papln, Gkap1, Ggcx, Ankrd2, Noc3l, Dynlt4, Ccl11, Cpt1a, Hivep3, Pld1,
Pah, Arhgef10l, Klhl32, Lefty2, FAM205A, Fgf23, Rab39a, Plekhf2, Ptf1a, Gmnn, Gp6, Gtse1, Bcl6b, Atoh1, Shisal2b, Syce1, Lmf1, Scaper, Ift27, Pip, Spsb2, Tspan32, Lipc, Folr1, Tube1,
Galnt12, Foxs1, Mmp3, E2f3, Pold1, Mrpl19, Pnp, Rpa2, KIAA1407, Pik3cg, Alppl2, Fermt3, Nuak1, Klk5, TAS2R16, Tigd4, Cdk15, Sox5, Asb15, Ralb, Hoxb6, Cldn12, Zfp879, Tmprss11f, Fzd6,
ZNF395, Snx13, Mier2, Pold4, Dnaaf19, Ttc29, Lin9, Pilrb1, Dio1, Foxj3, Bpi, Gstcd, Cxcl2, Tmem207, Gucy1b1, Krt71, Pigf, Usp50, Pde8a, CCL3L3, ZNF726, Flrt1, Arpc2, Sdf4, Tmem163,
Nt5dc1, Gbx1, Marchf4, Pdk4, Folr2, Phox2a, Mlana, Irx3, Nat10, Pitpnm3, Cln6, Dock7, LOC730159, Chpt1, C1ORF210, SLC22A24, Wdpcp, Klhdc9, Wbp2nl, Spmap2l, Or10a2, Tlx2, Epo, Hcn4, Sorcs1,
Aass, Cpne1, Kcnh5, Birc3, Kash5, Rbbp9, Zfp661, Grip2, P2ry14, Adora3, Lsm10, Tsc22d1, Upb1, Bbs7, Herc4, Aplf, P2rx2, Lsm12, Gpr183, Rnase9, Pak4, Stk11ip, C15ORF52, Mpzl3, Lrrc46,
Itgax, Kif18b, Art1, Got1l1, Nodal, Glod5, Bmp10, Thumpd2, Purg, Dennd10, Brca2, Itga5, Ddx3y, Edn2, Zfp354b, Veph1, Krt40, Fhad1, Plp2, Elmod2, Ccdc83, LGALS9B, Gata3, Krt75, Sftpc,
Uggt2, Xirp2, Elf3, Mia2, Cpne3, Tal2, Hsd17b14, Mmp15, Pcca, Masp2, Derl2, Serpina5, KIAA1462, Tnxb, Gpr33, Dnajb13, Deptor, Nme5, Myh14, Hibch, Abca2, Cish, Erich6b, Atpsckmt, Ephx3,
Prop1, Acp6, Or51b6, Kcnj8, Pramel13, Gemin5, Angptl3, Nom1, Hormad1, Bex3, Pth, Dmrta1, Or10q1, Dydc2, Fam76a, Cib1, Spaca3, Cdk2ap1, Hoxc11, Tshz2, Hmmr, Eppk1, Slc61a1, Naglu, Nsun3,
Meox2, Slpi, Lcorl, Wfs1, Slc35a4, C3ORF58, Sh2b2, Dand5, Nudcd2, C16ORF95, Slc10a7, Gtf3a, Emilin3, Rest, Ctnnal1, Pnma5, Kntc1, Tmem185a, Slc25a15, Hoxa3, Mto1, Mrpl34, Ubxn6, Pym1, Nags,
Tbx3, Trp53i13, Riox2, Alpk2, Hoxa2, Hoxc6, Or10s1, Il17rc, Rnf213, Nfkb2, Cfap65, Ubap2, Prss50, Stambpl1, Htatip2, Csn2, Gimap4, Cdc14a, Plcb3, Ankfn1, Tapbp, Klk14, Strc, Mvk, Srd5a3,
Susd3, Or51i2, Hoxb13, Polk, Tfap2d, Trim36, Cpxm1, LOC101929469, Kcnh8, Rbpj, Mid1, Irf8, Klhl14, Psmd8, Med18, Dhrs13, Mybl2, B4galnt2, Slc7a10, Cdkn1a, Kctd8, Afap1l1, Cd300lg, Cd69, Camp,
Cd80, Pacc1, Prokr2, Lratd2, Myot, Scgb3a2, Impdh1, Lrrc52, Scnn1g, Fam124b, Adam28, Kdm6a, Fam81b, Kbtbd12, Lgsn, Ranbp6, Aknad1, Smpdl3a, Xkr9, Isg15, Krt14, Krt26, Klhl1, Lrp2bp, Grm2,
Mrpl37, Dll4, Acrbp, Krt32, Wfdc5, Lrrc43, Epyc, Wls, Ms4a13, Zc3h8, Gys1, Ngrn, Slc67a2, Ccne2, Dnmt3a, Itga2, Sh2d1b1, Chaf1b, Cul4b, Catsper2, Itgb5, Ttc9c, Calcr, C20ORF194, Zfand2a,
Slc24a4, Fam117a, Pcsk9, Tmprss11a, Mettl21a, Tpbg, Asb10, Sema3a, Nrg2, Cimip2b, Or4k5, LOC100507656, Rnf168, Tmem132d, Rai14, Hmgb4, Specc1l, ERVFRD-1, Thtpa, Parp9, Bsdc1, Tnfrsf13c, Spag11b, Rspo1, Rgsl1,
Styxl1, Apoc2, Fyb1, Tas2r131, Ceacam19, Myo10, Pudp, Slc35f4, Zfp628, Vegfb, Pcdhb14, Mrpl24, Ffar2, Cryba4, Tlr7, Hpcal1, Yars2, Apbb1, Fst, Psmb9, Fam181b, Top2b, Drc11, C9ORF171, C16ORF54,
Sgo2a, Gnai3, Slc47a1, Ftcd, St6galnac1, Tmem209, Kcnh2, Ark2c, Nanog, Espl1, Vat1l, Gpr156, Akr1b10, TNFRSF10A, Capsl, Isg20, Fxyd5, Tssk4, Cacng4, Amhr2, Hebp2, Dydc1, Rbm44, MAGEA11, Atrx,
KIAA0101, Pde6h, Utrn, Avpr1a, Tigd2, Nrg4, Psmg2, Gdf3, Foxl1, Zfp503, Nog, Dct, Ehd2, Gpx5, Plbd2, Acadm, Tex13b, Pyy, Fig4, Cpsf2, Utp15, Evx2, Cox6a1, Ino80c, Pdp2,
Clcnkb, Stk40, Jund, Bet1, Banf2, Cd180, Gucy1a1, Birc5, Tstd2, Tjp3, Mmp7, Avpr2, Or4n5, Ftmt, Gp1bb, Onecut1, Dcaf10, Hspa13, Or1d2, Crybg2, Kyat1, Tmem239, Irf7, Catsper3, Ccdc38,
Cdc50b, Hcrtr2, Plk3, Kctd20, Pilra, Mbd4, Padi4, Gdpd3, Adamts16, Itfg2, Rras, Fscn3, Ddit4l, Snrnp35, Letm2, Bbox1, Pde1c, Upk3b, Map3k10, Sult6b1, C11ORF94, Sele, Plg, Lims2, Adam11,
Abhd4, Cyb5d1, Penk, MORC2, Dach2, Mab21l1, Nr2f2, C17ORF74, Hck, Gabra3, Grm6, Bbs5, Kif2c, Rida, Lep, Itga2b, Pdyn, Nudt4

Set: Peripeduncular nucleus
